# Cystathionine beta-Synthase Deficiency

Organism: Homo sapiens
Source: SMPDB, Enrichment Map gene sets

Genes (16):
- BHMT (betaine--homocysteine S-methyltransferase)
- DNMT1 (DNA methyltransferase 1)
- CBS (cystathionine beta-synthase)
- MSRB3 (methionine sulfoxide reductase B3)
- MAT2B (methionine adenosyltransferase 2 non-catalytic beta subunit)
- IL4I1 (interleukin 4 induced 1)
- MARS1 (methionyl-tRNA synthetase 1)
- MTHFR (methylenetetrahydrofolate reductase)
- CHDH (choline dehydrogenase)
- AMD1 (adenosylmethionine decarboxylase 1)
- SRM (spermidine synthase)
- CTH (cystathionine gamma-lyase)
- MAT2A (methionine adenosyltransferase 2A)
- MTAP (methylthioadenosine phosphorylase)
- SHMT1 (serine hydroxymethyltransferase 1)
- MSRB2 (methionine sulfoxide reductase B2)

Identifier: SMP0000177
